Organism: Danio rerio
Source: Gene Ontology annotations
Aspect: cellular component
Evidence codes: IBA biological aspect of ancestor

Genes annotated directly (1):
- lsr (lipolysis stimulated lipoprotein receptor): is active in, IBA

GO term: tricellular tight junction
An specialized occluding junction where three epithelial cells meet. It is composed of a branching network of sealing strands that run perpendicularly to the bicellular tight junction at the point of contact between three epithelial cells in an epithelial sheet.
Identifier: GO:0061689
Parent terms: is a tight junction
